chylomicron remnant clearance
Mus musculus, Gene Ontology annotations

The process in which a chylomicron remnant is removed from the blood via receptor-mediated endocytosis into liver cells and its constituent parts degraded.

Identifier: GO:0034382
Parent terms: is a triglyceride-rich lipoprotein particle clearance
Aspect: biological process
Evidence codes: IBA biological aspect of ancestor; IEA electronic annotation; IMP mutant phenotype; ISO sequence orthology; ISS sequence or structural similarity

Genes annotated directly (6):
- Lmf1 (lipase maturation factor 1): acts upstream of or within, IMP (occurs in blood) PMID:6857276
- Apoc1 (apolipoprotein C-I): involved in, IEA; ISO
- Lipc (lipase C, hepatic type): involved in, ISO
- Apoc3 (apolipoprotein C-III): involved in, ISO
- Apoe (apolipoprotein E): involved in, ISS; IEA; ISO
- Apoc2 (apolipoprotein C2): involved in, IBA; IEA; ISO
